GO term: postsynapse to nucleus signaling pathway
Species: Rattus norvegicus
Database: Gene Ontology annotations
Description: The series of molecular signals that conveys information from the postsynapse to the nucleus via cytoskeletal transport of a protein from a postsynapse to the component to the nucleus where it affects biochemical processes that occur in the nucleus (e.g DNA transcription, mRNA splicing, or DNA/histone modifications).
Identifier: GO:0099527
Synonyms: postsynaptic signaling to nucleus
Parent terms: is a postsynaptic signal transduction
Aspect: biological process
Evidence codes: EXP inferred from experiment; IBA biological aspect of ancestor; IDA direct assay; IEP expression pattern; IMP mutant phenotype; ISO sequence orthology

Genes annotated directly (11):
- Abi1 (abl-interactor 1): involved in, EXP (occurs in glutamatergic synapse; occurs in hippocampal formation) PMID:17304222; IDA (occurs in glutamatergic synapse; occurs in hippocampal formation) PMID:17304222; IEP (occurs in glutamatergic synapse; occurs in hippocampal formation) PMID:17304222; IMP (occurs in glutamatergic synapse; occurs in hippocampal formation) PMID:17304222
- Anks1b (ankyrin repeat and sterile alpha motif domain containing 1B): involved in, EXP (occurs in glutamatergic synapse; occurs in hippocampal formation) PMID:17334360; IDA (occurs in glutamatergic synapse; occurs in hippocampal formation) PMID:17334360; IEP (occurs in glutamatergic synapse; occurs in hippocampal formation) PMID:17334360; IMP (occurs in glutamatergic synapse; occurs in hippocampal formation) PMID:17334360
- Cabp1 (calcium binding protein 1): involved in, IDA (occurs in glutamatergic synapse; occurs in hippocampal formation) PMID:18303947; IEP (occurs in glutamatergic synapse; occurs in hippocampal formation) PMID:18303947; IMP (occurs in glutamatergic synapse; occurs in hippocampal formation) PMID:18303947
- Crtc1 (CREB regulated transcription coactivator 1): involved in, EXP (occurs in glutamatergic synapse; occurs in hippocampal formation) PMID:22770221; IDA (occurs in glutamatergic synapse; occurs in hippocampal formation) PMID:22770221; IEP (occurs in glutamatergic synapse; occurs in hippocampal formation) PMID:22770221; IMP (occurs in glutamatergic synapse; occurs in hippocampal formation) PMID:22770221
- Kpna1 (karyopherin subunit alpha 1): involved in, IBA; ISO
- Kpna2 (karyopherin subunit alpha 2): involved in, IDA (occurs in hippocampal formation) PMID:18303947; ISO
- Kpna2l1 (karyopherin subunit alpha 2 like 1): involved in, IDA (occurs in hippocampal formation) PMID:18303947; ISO
- Nsmf (NMDA receptor synaptonuclear signaling and neuronal migration factor): involved in, IDA (occurs in glutamatergic synapse; occurs in hippocampal formation) PMID:23452857; IMP (occurs in glutamatergic synapse; occurs in hippocampal formation) PMID:23452857
- Prr7 (proline rich 7 (synaptic)): involved in, IDA (occurs in glutamatergic synapse; occurs in hippocampal formation) PMID:27458189; IMP (occurs in glutamatergic synapse; occurs in hippocampal formation) PMID:27458189; IBA
- Rnf10 (ring finger protein 10): involved in, IDA (occurs in glutamatergic synapse; occurs in hippocampal formation) PMID:26977767; IEP (occurs in glutamatergic synapse; occurs in hippocampal formation) PMID:26977767; IMP (occurs in glutamatergic synapse; occurs in hippocampal formation) PMID:26977767
- Stat3 (signal transducer and activator of transcription 3): involved in, IDA (occurs in glutamatergic synapse; occurs in hippocampal formation) PMID:22284190; IEP (occurs in glutamatergic synapse; occurs in hippocampal formation) PMID:22284190

Genes annotated directly: involved in, ISO (4):
Camk4 Htt Nrg1 Rela
